GO term: postsynaptic actin cytoskeleton
Species: Sus scrofa
Database: Gene Ontology annotations
Description: The actin cytoskeleton that is part of a postsynapse.
Identifier: GO:0098871
Parent terms: is a actin cytoskeleton; is a postsynaptic cytoskeleton
Aspect: cellular component
Evidence codes: IEA electronic annotation

Genes annotated directly (2):
- F1SSA6: located in, IEA
- KPTN (kaptin, actin binding protein): located in, IEA

Genes annotated directly: is active in, IEA (4):
- MYO6 (myosin VI)
- ACTB (actin beta)
- MYO9B (myosin IXB)
- CTTNBP2 (cortactin binding protein 2)
